Gene-disease associations from all sources, text mining included, DisGeNET
Organism: Homo sapiens
Each line gives the genes, then the name.

TTBK2, ATXN1 -> SPINOCEREBELLAR ATAXIA 11
ITPR1 -> SPINOCEREBELLAR ATAXIA 15
IFRD1 -> SPINOCEREBELLAR ATAXIA 18
SCA20, SNX14 -> SPINOCEREBELLAR ATAXIA 20
TMEM240, SCYL1 -> SPINOCEREBELLAR ATAXIA 21
PDYN, PDYN-AS1 -> SPINOCEREBELLAR ATAXIA 23
EEF2 -> SPINOCEREBELLAR ATAXIA 26
FGF14 -> SPINOCEREBELLAR ATAXIA 27
AFG3L2, TUBB6, SPG7, OMA1 -> SPINOCEREBELLAR ATAXIA 28
ITPR1, COX8A, TNF, ZIC1 -> SPINOCEREBELLAR ATAXIA 29
IGFALS, SOD1 -> SPINOCEREBELLAR ATAXIA 32
TGM6 -> SPINOCEREBELLAR ATAXIA 35
DAB1, SCA37, RELN, OMA1, DNAAF3 -> SPINOCEREBELLAR ATAXIA 37
TRPC3 -> SPINOCEREBELLAR ATAXIA 41
CACNA1G -> SPINOCEREBELLAR ATAXIA 42
CACNA1G -> SPINOCEREBELLAR ATAXIA 42, EARLY-ONSET, SEVERE, WITH NEURODEVELOPMENTAL DEFICITS
MME -> SPINOCEREBELLAR ATAXIA 43
GRM1, NIPBL -> SPINOCEREBELLAR ATAXIA 44
FAT2 -> SPINOCEREBELLAR ATAXIA 45
PLD3 -> SPINOCEREBELLAR ATAXIA 46
PUM1 -> SPINOCEREBELLAR ATAXIA 47
STUB1 -> SPINOCEREBELLAR ATAXIA 48
POLG -> SPINOCEREBELLAR ATAXIA WITH EPILEPSY
ANO10, ATXN10 -> SPINOCEREBELLAR ATAXIA, AUTOSOMAL RECESSIVE 10
SYT14 -> SPINOCEREBELLAR ATAXIA, AUTOSOMAL RECESSIVE 11
WWOX -> SPINOCEREBELLAR ATAXIA, AUTOSOMAL RECESSIVE 12
GRM1 -> SPINOCEREBELLAR ATAXIA, AUTOSOMAL RECESSIVE 13
SPTBN2 -> SPINOCEREBELLAR ATAXIA, AUTOSOMAL RECESSIVE 14
RUBCN -> SPINOCEREBELLAR ATAXIA, AUTOSOMAL RECESSIVE 15
STUB1, JMJD8, HSPA8, CNTN4, SUMF1 -> SPINOCEREBELLAR ATAXIA, AUTOSOMAL RECESSIVE 16
CWF19L1 -> SPINOCEREBELLAR ATAXIA, AUTOSOMAL RECESSIVE 17
GRID2 -> SPINOCEREBELLAR ATAXIA, AUTOSOMAL RECESSIVE 18
PMPCA -> SPINOCEREBELLAR ATAXIA, AUTOSOMAL RECESSIVE 2
SNX14 -> SPINOCEREBELLAR ATAXIA, AUTOSOMAL RECESSIVE 20
SCYL1 -> SPINOCEREBELLAR ATAXIA, AUTOSOMAL RECESSIVE 21
VWA3B -> SPINOCEREBELLAR ATAXIA, AUTOSOMAL RECESSIVE 22
TDP2, PDYN -> SPINOCEREBELLAR ATAXIA, AUTOSOMAL RECESSIVE 23
UBA5, NPHP3-ACAD11 -> SPINOCEREBELLAR ATAXIA, AUTOSOMAL RECESSIVE 24
ATG5 -> SPINOCEREBELLAR ATAXIA, AUTOSOMAL RECESSIVE 25
XRCC1 -> SPINOCEREBELLAR ATAXIA, AUTOSOMAL RECESSIVE 26
